# trunk

Organism: Homo sapiens
Source: TISSUES (Jensen lab), knowledge channel; confidence from 1 to 5
Aspect: BrendaTissueOBO

1: The human or animal body apart from the head and appendages. 2: The thorax of an insect.

Genes annotated directly: confidence 4, UniProtKB-RC (990):
RAN, PTPRCAP, PKD2, NR2F2, SPIN2B, RABEP2, AGAP2, ACOT11, SLCO1B1, RNF14, ZMAT4, PYCR3, RNF135, PARP9, UVSSA, SEC24C, ANGPTL4, GLRX2, ATP6V1H, NOD2, CCL27, PTCRA, BCL11B, DYSF, ANP32E,
ZNF788P, ESR1, NUDT14, RAB34, PHB1, FLNB, FOXA1, COLQ, ITPRID2, COMMD4, NIN, CCL25, ZNF394, PTPN6, FKBP3, TDO2, RNF40, BIRC2, RRN3, MTHFD2, AMY1A, RNF207, APCDD1, BLOC1S6, TUBD1,
CIZ1, SLC46A2, CUL9, ANKFY1, MXD3, CANT1, RAC1, RAB4B, SPIB, CDK7, SEC62, SUCO, CST2, CSN1S1, MAGOH, ELP3, NEMF, ATP2A1, DDR2, EIF5A, TSPAN17, SIGLEC1, GPR183, PPP1R8, EOGT,
PARM1, DTX2, ZNF750, TG, PTP4A2, CD163L1, SCML4, S100A2, NAP1L1, ACYP1, CCT4, DRG2, ANO9, TPGS1, VMAC, CCR8, SIGMAR1, SIK3, GRAP2, VPS26C, RNPS1, ODF2L, TREX1, SLC16A10, RAB27A,
CD3E, MTFMT, CHRNA3, PRMT5, PLEKHA8, DCT, GFRA4, BIN2, OR56B1, B4DKV0_HUMAN, AQR, PARP10, FXYD3, H3C4, RPL24, HTN3, CDK5R1, TPD52L2, LARP1B, CORO1A, SREK1, RAB29, WNT10A, FYTTD1, LIG1,
UBOX5, FOXN1, TMEM184B, PIGA, TGOLN2, RCAN1, SLA2, NLRP6, MUC15, NDUFA2, VPS29, RPLP2, TMEM91, CD1A, GNA13, ZNF175, ICOS, ZGPAT, PDCD7, CDC42EP1, H3C11, ITIH5, ARMC10, CXCR3, SCGB2A1,
GDPD5, GGT6, TMT1A, ZACN, KMT5B, PPP1R12C, CCM2, SLC35E2B, ATP11B, CSN3, CD1E, H3C2, HBA2, ADA2, STOML1, ZFP62, KIDINS220, MRPL41, ATG13, SCN9A, TRAIP, KIAA1217, UGDH, SERINC2, MYADM,
GRB2, LIN7A, PTMA, PFDN1, ATXN3, MYH14, AACS, SPIDR, SCAI, TRIM21, DCAF7, CLCN7, SNX20, YWHAB, ATP5MF, PARPBP, IFT80, MYOF, COIL, NBPF9, THUMPD2, IYD, SCD, ATG2A, ATG2B,
PSME3, ZCCHC24, CD164, SFI1, DEAF1, ZNF525, LPAR6, NUDT1, RBM22, ZNF140, SAA1, DOCK7, ZNF485, LY6E, PLA2G2F, ALKBH3, CC2D2A, ZNHIT3, ASCC3, GFPT2, KCNJ16, GNGT2, SAMSN1, MCM10, SERPINA1,
MAX, AFG2B, GET4, ESCO1, SLC25A4, SLC25A10, RABEPK, DMAC1, EEPD1, IMPA1, PLPP6, GHDC, NR1H2, PIK3C2G, WEE2, STARD9, APBB1IP, CCND3, HMGA1, PDZRN4, NFKB2, TTLL3, SNX15, BTN3A2, VTCN1,
ABCA13, GPR132, TMSB10, FBP1, PRSS16, IL4R, ZCCHC7, DUOXA2, SLC1A5, TRAM1, FCHO1, ADAT2, RCC1, DHDDS, SVEP1, PARP4, SYS1, GRPR, LIN9, ZNF304, ZDHHC12, SPACA9, PUS1, PRPS1, RPL36,
FUT7, ZMAT5, TLE1, NOSTRIN, CKAP2L, HMMR, SPHK1, BPIFA2, CYP2C8, GALNT6, TMX2, PNN, MTX2, DIXDC1, MYBPC1, SLC38A10, NEK2, TMEM138, MTA2, LEF1, TMTC1, MYBL2, SNTB2, PTGES, PELI1,
ANKRD17, SERPINB5, SDC1, SCPEP1, BECN1, TSHR, LY75, MICAL2, KMT2C, B3GNT7, ZNF823, HHEX, BAG1, THEMIS2, KDM8, RALB, RPS17, XPO6, CHD3, NAA40, PRELID3A, IL22RA2, PDRG1, PGLYRP2, LETM1,
LTF, AKAP13, KCNJ11, RPS24, TBC1D17, PPP1R14C, PRL, SNX11, LACRT, MPP1, MZB1, CFAP298, HPX, THSD4, ZBTB45, ATP5PD, ATF2, BMP5, DUOX2, DNTT, BICDL1, NBPF10, RPL7, EDEM2, MARS1,
YY1AP1, TRIM56, KIF9, S100A8, ADRB2, FBXW2, PREX2, RUBCN, DNASE1L2, VDAC1, S100A13, HHIPL2, CIP2A, IL18R1, SDR42E1, RNF213, F8WBD0_HUMAN, FBXL12, RPS19BP1, LRCH3, KCNJ5, ZDHHC3, MRTFB, SFXN1, PRH2,
CXCL12, SAA2, HCFC1, TMLHE, BTC, ST6GAL1, CEP76, SYTL2, UCK1, HNRNPD, ZNHIT6, TXNRD1, MR1, NEK4, ABCA7, ZNF135, TRIM34, TRIM16, OASL, S1PR5, CST4, GTPBP8, CHRNA1, H3C12, KIF15,
MRPL20, PTCD1, ZNF385A, SGK3, GPR157, CHEK2, FASTKD1, TMEM116, ITM2A, SPDEF, METRNL, OSBPL11, LGR6, C16orf89, ATP8B2, H3C3, H3C6, RBMX, VTI1A, NBPF12, ZNF839, EXOC7, SLC17A8, NEDD9, E2F8,
LGALS3BP, TBC1D10A, SRPRA, SLC24A5, RPL10, POLL, GOLGA5, RAB37, PRUNE1, GSDME, RAG2, NKX2-1, BACC1, RPL32, CSRNP3, MAST4, IKZF1, RNF128, ENTREP1, RPL30, MTPAP, MIMS2, MCL1, FXR1, CASP8,
EXOSC10, XPO5, ATG10, ESF1, MS4A7, EDARADD, DCTN5, STAP2, COPS7A, XYLB, CHEK1, AURKA, DIPK2B, CCNF, TNFRSF18, DOK7, NEU3, FOSB, BTAF1, USB1, SRSF5, TCTN1, MIEF2, RUFY4, MLPH,
UBE2F, CDKN2C, STAG2, SLC16A11, SIGLEC10, ANXA6, CLDN7, BFSP1, ADORA2A, RLIM, MPP7, SEPHS1, TMEM198, ADK, GNAI2, MAEA, PLD3, GSTT1, NPHP3, GSDMD, CD27, ASCC2, H3C8, CBR1, CHAD,
MARK4, DAZAP2, POP5, PKIG, RPL27, PRORP, LAMA5, DDX52, ARFGAP1, AIRE, GABARAPL1, CD99L2, SIT1, GGA2, RPS11, SLMAP, BRCA1, FABP3, PGAP2, TIMM8B, TFDP2, DUOXA1, TRIM33, ACVR2A, PCBP2,
PTTG1, PFDN5, FERRY3, PSMB7, ITK, GAL3ST4, TMEM63B, BMI1, NRP2, MTA1, SUCLG2, UXT, DFFA, ADAM11, SRI, EXOSC2, CXCL16, ATP2C1, SUN1, CD320, FKBP5, KRT16, MTHFSD, OAZ3, MLST8,
CNOT11, CTSC, PRR5, TMEM234, CMC2, C1orf115, BEX2, PELI3, ORC3, MAU2, AKIRIN1, GBP2, KCNAB1, ZFYVE27, PHF6, DUS3L, AMY1C, LRRC26, NAP1L2, ACADSB, USE1, RBM6, C12orf57, TUBG2, PERP,
PGAP1, SNX29, ZSCAN32, H3C1, FGGY, TCF7, STK16, PDLIM7, RMDN1, FN3KRP, KAT7, JARID2, ZNF146, HCFC1R1, NEDD1, KLHL27, DNTTIP1, UBTD2, RNF20, ZC3HC1, TBX6, ZNF665, EIF4E2, FBH1, RPS6KA1,
OSGIN1, BIRC5, LMF2, GOLGA7, AZGP1, AMY1B, KLRG2, MUCL1, TESPA1, ZFYVE1, ADGRE1, OXGR1, SYNE4, ARL2BP, CCAR1, TRAF3, BMP2K, ACACA, KRT19, RUVBL2, CASR, IGFALS, CD5, NGFR, PSME4,
CYB561, RPS20, TRADD, MUC1, CCDC6, RANBP17, TPO, RPUSD4, CYP2U1, CCDC107, EDEM1, PDE7A, ZNF467, ADPRS, ADAMTS17, EFHD1, CEL, PRXL2B, PLAGL1, STATH, IRAG2, PIK3IP1, TFAP2C, MRAP, COL9A1,
NKIRAS2, CASP10, SLC25A16, LHCGR, DONSON, PKMYT1, SLC52A3, COQ8B, SNAI1, DSEL, HM13, WDR1, HSD17B12, CEP57, RBCK1, KMT5A, ZNF615, MYO18A, ST6GALNAC2, TMPO, HACL1, DIP2A, DCST2, COQ10A, RETSAT,
F2RL2, SPTSSB, ERG, ROPN1B, PIK3C2B, SLC35C1, MFGE8, LAMP1, GSTK1, ACTC1, FERMT3, ZFYVE28, ZC3H14, TKFC, RNF111, SEPTIN1, FLI1, C1orf159, CTSV, PQBP1, HBA1, SPN, ESCO2, LIMS2, UBR4,
FGFR2, PRKRIP1, GPA33, THEMIS, LAT, FGB, UBE2Z, IL21R, MMP19, PRDM15, PLSCR4, DEPTOR, ZNF574, SRP68, KNG1, MEOX1, PAX1, ESR2, CDK13, DMC1, ZNF696, LDAF1, CAMK4, COA3, SLC19A1,
ID4, NELFCD, KCTD17, SCGB1D1, CYP2A6, AKR1D1, PNPO, AMPH, NOP16, CRISPLD2, PTPRR, TCOF1, CLEC3A, SLC5A5, DLG3, CRYZL1, MRPL14, MAGI3, LYSMD4, NAGPA, ZNF668, NHEJ1, PGM2, COG7, IKZF3,
CSN2, SIMC1, BRME1, MARVELD3, TRIM24, CLMN, ADPRM, SHC1, TUT4, GZMK, GPR82, DDX43, ADCY6, PIGM, DAAM1, DHX35, SLC6A14, PLCG1, PKN1, PLP2, PARVA, ELMO3, AKAP5, FCSK, CRYGS,
MACROD2, USP51, ADGRG5, UFM1, CYREN, CACNA2D2, USP46, SGO1, PRKD2, PITRM1, SLC35B2, CNOT4, STAG1, LSM14A, WNT4, RAD17, COMMD5, PES1, AHSG, XRCC5, PDE8B, HPN, WNT7A, DNTTIP2, CUX1,
ZNF620, TRAF5, TUBB6, CALCOCO1, RABGGTA, MUM1, DUOX1, SASH1, SOX7, RPP14, TMEM256, H1-3, ADA, CYP4Z1, PPM1M, INPP5K, IL33R, ETV7, BUD31, SHMT1, NRP1, KLHL6, MRPS16, GJB6, CYP2C9,
LIPC, RGS1, PRRC2C, NEU4, MAGED2, ATG16L1, TMEM43, SYDE2, SLAMF8, HAL, PLK4, CALML4, CDIPT, ITGB5, LMOD1, ITIH1, HDAC2, F2, SIVA1, HP, BTN1A1, UBAP2L, CMYA5, KLHL12, SNTB1,
RBM38, SLC61A1, PRH1, METTL21A, FGFR4, ZKSCAN2, AMZ2, APIP, CAPS, UBE2L6, CTTN, ZNF619, CARS2, EPN1, CYTIP, UGT2B15, DDX19B, ST6GALNAC6, FBXO3, CASP4, NADSYN1, CTNNBL1, IFT22, IKBKB, MRPL17,
WNT7B, SKA1, OVOL2, DOC2A, ACSM6, TPRG1, BTN3A3, CDKN2D, VTN, NLRC4, ILF2, AGR2, ZNF675, H3C7, QRSL1, FOXR2, THAP6, ERGIC3, A1BG, IFT74, SMPD4, IL38, C14orf93, ATP5MG, NBPF15,
QARS, HSPA9, LMCD1, PTPRU, TP53INP1, CD4, POU2F1, SMC5, UMODL1, PTTG1IP, ZSCAN30, TNFSF11, PODNL1, XAF1, FDCSP, ACTR6, HMCN2, WHAMM, TMEM51, ARHGEF12, B3GALNT2, ADPRH, PRICKLE3, SYNE3, NRIP1,
H7BYR5_HUMAN, ARRB2, EXOC2, DBNL, NUTF2, RUSF1, PRKAA1, NCAPD2, DUSP5, PARP15, SLC6A6, ACTG2, H3C10, ESRP1, SPC24, CCPG1, CALCOCO2, RWDD3, ARL5A, SLC26A4, VEGFA, SLC39A1, TCF4, GINS4, SORT1,
TLR3, PFKM, CCNG1, COQ8A, ORAI1, FABP7, ALKBH7, PI4KA, ABCC11, KRT71, JPT1, WNT3A, GALT, FKBP4, NAT10, SDHC, DENND1C, RDH5, PYROXD2, APCDD1L, TIGD5, TBC1D16, WDR59, HSPB1, ZNF407,
ESYT2, CRYAB, ITPKC, ARL8A, NOD1, ARHGAP8, ATAD3B, C3orf52, RABGAP1, RPL38, ARGLU1, CCR2, KLC2, DLG4, RPE

Identifier: BTO:0001493
Parent terms: part of whole body
Child terms with annotated genes: abdomen (8); neck (152); thorax (840)
